Compound: (S)-(+)-Ibuprofen
Species: Homo sapiens
Database: DSigDB
Evidence: approved drug, ChEMBL activity

Targets (2):
- PTGS2 (prostaglandin-endoperoxide synthase 2)
- TARDBP (TAR DNA binding protein): Potency 25118.9 nM
